Relations of Homo sapiens GUCY1A2 in curated interaction databases, through Pathway Commons

GUCY1A2 interacts with DDX39A (BioGRID) [PMID 32393512]; DLG1 (IntAct/BioGRID/HPRD) [PMID 11572861, 29144123, 30126976]; DLG2 (BioGRID/HPRD) [PMID 11572861]; DLG3 (BioGRID/HPRD) [PMID 11572861]; DLG4 (IntAct/BioGRID/HPRD) [PMID 11572861, 29144123, 30126976]; ERBIN (BioGRID) [PMID 15123239]; GSC2 (IntAct/BioGRID) [PMID 32296183]; GUCY1B1 (IntAct/BioGRID/HPRD) [PMID 11572861, 28514442, 33961781]; HSP90AA1 (BioGRID) [PMID 17873020]; HSPA4 (BioGRID) [PMID 17873020]; LIN7A (IntAct/BioGRID) [PMID 24366813]; SCRIB (IntAct/BioGRID) [PMID 24550280, 29144123, 30126976]; SNTA1 (IntAct/BioGRID) [PMID 15123239, 29144123, 30126976]; SNTB1 (IntAct) [PMID 29144123, 30126976]; STUB1 (BioGRID) [PMID 17873020].
GUCY1A2 is affected by heme (IntAct) [PMID 2466984, 14681455, 23505436].
GUCY1A2 is in a complex with GUCY1B1 (IntAct/CORUM) [PMID 1683630, 2466984, 14681455, 23505436].